Organism: Homo sapiens
Source: Enrichr library Cancer Cell Line Encyclopedia
Set type: genes highly expressed in a cancer cell line relative to other lines
Resource: https://portals.broadinstitute.org/ccle/home

Genes (301):
SLC19A1, LPAL2, LOC144571, HBM, LDB1, USP48, NMNAT3, BSDC1, PARP15, LGALS12, RGS9BP, MATN1, HBBP1, ATF7IP2, ADAMTS14, IL23R, TAFA2, ITLN1, DCAF15, ITGAM, GRID1, ATP6V0A2, ACP3, MYCT1, ACAP1,
TPO, ELAVL1, BCORL1, ZNF224, RYR3, HYAL3, URB1, STAT5A, SMIM10, ZKSCAN3, CD84, PCYT1B, RFESD, SYCP2L, ZNF418, EMID1, DIP2A, BOLA3-DT, CSF2RB, PKLR, RAB37, SAMSN1, CD7, ANKRD27, HBG2,
HBD, STON2, MS4A3, PIK3R6, SUMO3, LOC619207, KLRG1, SLX9, ANK1, MPIG6B, RGS18, SHANK3, C11orf21, P2RY1, VSTM1, SOSTDC1, FCER1A, PRG2, HBB, RHCE, SUCNR1, AK8, CPB1, RRP1, SLC4A1,
APOE, HPGDS, DPEP2, NLRC3, TRDC, HDC, LOC100506025, AMMECR1, MYLK4, PPOX, ALAS2, MYO16, AMT, MORC3, EPOR, LMO3, ITM2A, GAB3, ADD2, GBP5, MYO1F, ADAMTS3, UROD, GAPT, DNAJC27-AS1,
LCN10, IZUMO1, GATD3, TIE1, TAC3, DENND10P1, SLC12A6, FAM43B, UBASH3A, ARG1, GGTA1P, BTK, COL23A1, HPSE2, SPTA1, CLIC2, COL25A1, CPA3, YPEL4, TNFRSF25, ICAM4, PTGER3, ZBTB46, SETD4, LYL1,
CYP11A1, CD300A, ZNF225, RCL1, CA1, CA4, COX6B2, UBE2G2, VN1R1, PLVAP, NFE2, FBXO7, TPSG1, GATA1, TAL1, SLC18A2, RREB1, C21orf58, MAN2A2, TMIGD2, ACKR1, SLC25A34, TYROBP, AKAP19, LOC100506405,
IL40, ZNF560, AGPAT3, SPATC1L, SLC16A9, XK, UBXN10, GYPA, LSS, PRKG1, FAM30A, LOC284837, MYL4, GATA5, NCF4, ESAM, PTH2R, TRAPPC10, CRYBB2, SLA2, TSPAN32, LOC284804, MLC1, RASGRP4, HDAC7,
NARF, ZNF491, ZRSR2, JAK2, LOC100506597, FPR3, LOC100379224, FCER1G, LMO2, PCP2, PVALB, AHSP, KEL, ERG, ROBO2, RHEBL1, H4C2, PCNT, PRKCQ, LOC100505976, DDO, DLK1, PDE6G, CMTM5, CD36,
CD4, U2AF1, ITGA2B, CFAP161, CYYR1, APOBR, CD33, LOC643201, ZNF501, UBAC1, TUBB1, MCM3AP, PODNL1, TNFSF13B, APOL4, CD200R1, NAT8B, GYPB, SCARF1, GBGT1, LRRC70, CA5B, CTSW, OTOF, CST7,
GFI1B, ADARB1, SOS1, GCSAML, CLCN4, ATP1B2, LOC100129617, RIPOR3, FPR1, EPB42, GP1BA, GABRA1, GPT, STARD8, RHD, RHAG, LOC100506462, TESPA1, RASL10A, LOC386758, TRPC2, CTNNBL1, GJA4, LCA5, GATA2,
RBPMS2, LINC00051, PNMT, PRG3, TRPC3, IRX1, FAM117A, COL20A1, IRGM, BCL6B, LOC728606, PLA2G6, ACSBG1, NPB, RNASE1, CFP, PFKL, ABCA8, LOC388588, STAT4, PCID2, STAB1, MRPL16, CD34, ERMAP,
P2RX1, COL6A5, USP15, ENPP3, IRAK3, KLF1, ANGPT2, ATP7B, CETP, PECAM1, AMHR2, DPEP3, MS4A2, USP44, PWP2, MTHFR, FAM124B, SPN, NTRK1, FUT1, APOC1, SLC10A4, DHH, PLAAT5, TFR2,
LEPR

Set: SET2 HAEMATOPOIETIC AND LYMPHOID TISSUE
